Organism: Homo sapiens
Source: Gene Ontology annotations
Aspect: cellular component
Evidence codes: IPI physical interaction

Genes annotated directly (1):
- SLC2A1 (solute carrier family 2 member 1): part of, IPI PMID:1429721

GO term: glucose transporter complex
A protein complex facilitating glucose transport into, out of or within a cell, or between cells.
Identifier: GO:1990350
Parent terms: is a transporter complex
